Relations of Homo sapiens MYH13 in curated interaction databases, through Pathway Commons

MYH13 interacts with BHLHE41 (IntAct/BioGRID) [PMID 26496610]; BIRC6 (IntAct/BioGRID) [PMID 26496610]; C1orf226 (IntAct/BioGRID) [PMID 26496610]; CCDC174 (IntAct/BioGRID) [PMID 26496610]; CDK3 (BioGRID) [PMID 36736316]; CFTR (IntAct/BioGRID) [PMID 26618866]; CYLD (BioGRID) [PMID 27591049]; DMAC2L (IntAct/BioGRID) [PMID 26496610]; DNAJC6 (BioGRID) [PMID 33961781]; ESR2 (IntAct) [PMID 21182203]; EZR (IntAct/BioGRID) [PMID 29568061]; GARRE1 (IntAct/BioGRID) [PMID 26496610]; GBA1 (BioGRID) [PMID 34644545]; GOLGA2 (IntAct/BioGRID) [PMID 26496610]; HSF1 (IntAct/BioGRID) [PMID 26496610]; ITGB4 (IntAct/BioGRID) [PMID 26496610]; LACTB2 (BioGRID) [PMID 33961781]; LATS1 (BioGRID) [PMID 33961781]; LSM7 (BIND/IntAct/BioGRID/HPRD) [PMID 15231747]; LYST (IntAct/BioGRID) [PMID 26496610]; LZTR1 (BioGRID) [PMID 33961781]; MKNK1 (IntAct/BioGRID) [PMID 26496610]; MYH8 (IntAct/BioGRID) [PMID 26496610]; NIN (IntAct/BioGRID) [PMID 26496610]; NOLC1 (IntAct/BioGRID) [PMID 26496610].
MYH13 interacts with NSFL1C (BioGRID) [PMID 26389662]; P3H2 (IntAct/BioGRID) [PMID 26496610]; PHF21A (IntAct/BioGRID) [PMID 26496610]; PLEKHG1 (IntAct/BioGRID) [PMID 26496610]; PSTPIP1 (IntAct) [PMID 17353931]; RAF1 (BioGRID) [PMID 36244648]; RBM4 (IntAct/BioGRID) [PMID 26496610]; RSPH6A (BioGRID) [PMID 33961781]; SAR1B (BioGRID) [PMID 35844135]; STK3 (BioGRID) [PMID 36736316]; STK4 (BioGRID) [PMID 36736316]; SVIL (IntAct/BioGRID) [PMID 26496610]; TP53 (BioGRID) [PMID 32807901]; TRIM23 (BioGRID) [PMID 35844135]; TRIM37 (BioGRID) [PMID 33194618]; TSPAN33 (BioGRID) [PMID 33961781]; UBE2M (IntAct/BioGRID) [PMID 26496610]; USP7 (BioGRID) [PMID 36243803]; YAF2 (IntAct/BioGRID) [PMID 26496610]; YWHAQ (BioGRID) [PMID 20618440]; YWHAZ (IntAct) [PMID 20618440]; ZFC3H1 (IntAct/BioGRID) [PMID 26496610].